Disease: neonatal inflammatory skin and bowel disease 1
Species: Homo sapiens
Database: Alliance of Genome Resources disease annotations
Description: An autoinflammatory disease that has material basis in homozygous mutation in the ADAM17 gene on chromosome 2p25.
Identifier: DOID:0061192
Synonyms: ADAM17-RELATED CONDITION; NISBD1
Parent terms: is a autosomal recessive disease; is a autoinflammatory disease; is a myocarditis; is a Neonatal Inflammatory Skin and Bowel Disease
Evidence codes: IAGP association of genotype and phenotype

Associated genes (1):
- ADAM17 (ADAM metallopeptidase domain 17): implicated, IAGP
